Organism: Bos taurus
Source: Gene Ontology annotations
Aspect: biological process
Evidence codes: IBA biological aspect of ancestor; IEA electronic annotation; ISS sequence or structural similarity

Genes annotated directly (4):
- CYRIB (CYFIP related Rac1 interactor B): involved in, ISS
- MARCHF5 (membrane associated ring-CH-type finger 5): involved in, ISS; IBA; IEA
- STAT2 (signal transducer and activator of transcription 2): involved in, IEA
- TMEM135 (transmembrane protein 135): involved in, ISS; IEA

Further genes annotated to more specific terms (10):
SPIRE1 MIEF2 DNM1L MFF MUL1 MISO1 RALBP1 VPS35 MCU PGAM5

GO term: regulation of mitochondrial fission
Any process that modulates the rate, frequency or extent of mitochondrial fission. Mitochondrial fission is the division of a mitochondrion within a cell to form two or more separate mitochondrial compartments.
Identifier: GO:0090140
Synonyms: regulation of mitochondrial division
Parent terms: is a regulation of mitochondrion organization; is a regulation of anatomical structure morphogenesis
Regulates: regulates mitochondrial fission
Child terms with annotated genes: positive regulation of mitochondrial fission (11)
